Phenotype: Hyperacusis
Species: Homo sapiens
Database: Human Phenotype Ontology gene annotations
Description: Over-sensitivity to certain frequency ranges of sound.
Identifier: HP:0010780
Parent terms: is a Auditory hypersensitivity

Genes with this phenotype in their diseases (27):
- BAZ1B (bromodomain adjacent to zinc finger domain 1B): Williams syndrome (ORPHA:904, very frequent)
- BUD23 (BUD23 rRNA methyltransferase and ribosome maturation factor): Williams syndrome (ORPHA:904, very frequent)
- CLIP2 (CAP-Gly domain containing linker protein 2): Williams syndrome (ORPHA:904, very frequent)
- DNAJC30 (DnaJ heat shock protein family (Hsp40) member C30): Williams syndrome (ORPHA:904, very frequent)
- EIF4H (eukaryotic translation initiation factor 4H): Williams syndrome (ORPHA:904, very frequent)
- ELN (elastin): Williams syndrome (ORPHA:904, very frequent); Williams-Beuren syndrome (OMIM:194050, frequent)
- FDXR (ferredoxin reductase): multiple mitochondrial dysfunctions syndrome 9B (OMIM:620887, 1/1)
- FKBP6 (FKBP prolyl isomerase family member 6 (inactive)): Williams syndrome (ORPHA:904, very frequent)
- GM2A (ganglioside GM2 activator): GM2 gangliosidosis, AB variant (ORPHA:309246, very frequent); Tay-Sachs disease AB variant (OMIM:272750)
- GTF2I (general transcription factor IIi): Williams syndrome (ORPHA:904, very frequent)
- GTF2IRD1 (GTF2I repeat domain containing 1): Williams syndrome (ORPHA:904, very frequent)
- GTF2IRD2 (GTF2I repeat domain containing 2): Williams syndrome (ORPHA:904, very frequent)
- HEXB (hexosaminidase subunit beta): Sandhoff disease, infantile form (ORPHA:309155, occasional)
- LIMK1 (LIM domain kinase 1): Williams syndrome (ORPHA:904, very frequent)
- METTL27 (methyltransferase like 27): Williams syndrome (ORPHA:904, very frequent)
- MLXIPL (MLX interacting protein like): Williams-Beuren syndrome (OMIM:194050, frequent)
- NAA60 (N-alpha-acetyltransferase 60, NatF catalytic subunit): basal ganglia calcification, idiopathic, 9, autosomal recessive (OMIM:620786, 1/10)
- NCF1 (neutrophil cytosolic factor 1): Williams syndrome (ORPHA:904, very frequent)
- PPM1D (protein phosphatase, Mg2+/Mn2+ dependent 1D): intellectual developmental disorder with gastrointestinal difficulties and high pain threshold (OMIM:617450, 7/7)
- RAI1 (retinoic acid induced 1): Smith-Magenis syndrome (OMIM:182290, frequent); Smith-Magenis syndrome (ORPHA:819, frequent)
- RFC2 (replication factor C subunit 2): Williams syndrome (ORPHA:904, very frequent)
- STX1A (syntaxin 1A): Williams syndrome (ORPHA:904, very frequent)
- TBL2 (transducin beta like 2): Williams syndrome (ORPHA:904, very frequent)
- TMEM270 (transmembrane protein 270): Williams syndrome (ORPHA:904, very frequent)
- TRIO (trio Rho guanine nucleotide exchange factor): intellectual developmental disorder, autosomal dominant 44, with microcephaly (OMIM:617061, 1/4)
- UBAP2L (ubiquitin associated protein 2 like): neurodevelopmental disorder with impaired language, behavioral abnormalities, and dysmorphic facies (OMIM:620494, 2/2)
- VPS37D (VPS37D subunit of ESCRT-I): Williams syndrome (ORPHA:904, very frequent)
